Organism: Homo sapiens
Source: DSigDB
Evidence: text mining of abstracts

Genes named with it (1):
- PDXP (pyridoxal phosphatase): PMID 21272566, 23984351, 21205917, 20445930, 22574144, 22751661

Compound: pyridoxamine phosphate
